microRNA set: synapse (GO:0045202)
Species: Homo sapiens
Database: miEAA, GO Annotations indirect mature

microRNAs (1595):
hsa-miR-5787, hsa-miR-6790-5p, hsa-miR-548j-3p, hsa-miR-4753-3p, hsa-miR-6849-3p, hsa-miR-4646-3p, hsa-miR-1233-3p, hsa-miR-1294, hsa-miR-6735-5p, hsa-miR-6513-3p, hsa-miR-185-5p, hsa-miR-4763-5p, hsa-miR-7159-5p, hsa-miR-3121-3p, hsa-miR-4778-3p, hsa-miR-526a-5p, hsa-miR-3688-3p, hsa-miR-133a-3p, hsa-miR-6822-5p, hsa-miR-711, hsa-miR-197-5p, hsa-miR-23b-5p, hsa-miR-548ap-5p, hsa-miR-4260, hsa-miR-4798-5p,
hsa-miR-6088, hsa-miR-6788-5p, hsa-miR-4711-5p, hsa-miR-5000-5p, hsa-miR-5580-3p, hsa-miR-3130-5p, hsa-miR-6825-5p, hsa-miR-1185-2-3p, hsa-miR-938, hsa-miR-1297, hsa-miR-491-5p, hsa-miR-4486, hsa-miR-33a-5p, hsa-miR-4323, hsa-miR-449a, hsa-miR-4705, hsa-miR-492, hsa-miR-2115-5p, hsa-miR-6072, hsa-miR-6836-3p, hsa-miR-5692b, hsa-miR-205-3p, hsa-miR-149-3p, hsa-miR-6856-5p, hsa-miR-449b-3p,
hsa-miR-3120-5p, hsa-miR-3158-5p, hsa-miR-5692c, hsa-miR-183-3p, hsa-miR-6804-5p, hsa-miR-4708-3p, hsa-miR-6883-3p, hsa-miR-6891-5p, hsa-miR-6733-5p, hsa-miR-874-5p, hsa-miR-6775-5p, hsa-miR-20b-5p, hsa-miR-1296-3p, hsa-miR-3649, hsa-miR-423-3p, hsa-miR-6780a-3p, hsa-miR-6848-5p, hsa-miR-6729-3p, hsa-miR-6773-3p, hsa-miR-1208, hsa-miR-8088, hsa-miR-1275, hsa-miR-6069, hsa-miR-4484, hsa-miR-3074-5p,
hsa-miR-4720-5p, hsa-miR-6842-5p, hsa-miR-6885-3p, hsa-miR-1324, hsa-miR-3659, hsa-miR-6715b-5p, hsa-miR-6769a-5p, hsa-miR-371b-5p, hsa-miR-5582-5p, hsa-miR-6878-5p, hsa-miR-383-3p, hsa-miR-1301-3p, hsa-miR-4687-5p, hsa-miR-29c-3p, hsa-miR-146a-3p, hsa-miR-15a-5p, hsa-miR-196a-5p, hsa-miR-4666b, hsa-miR-548aq-5p, hsa-miR-5699-5p, hsa-miR-4305, hsa-miR-496, hsa-miR-224-3p, hsa-miR-6876-3p, hsa-miR-4272,
hsa-miR-7111-3p, hsa-miR-548p, hsa-miR-378g, hsa-miR-6499-5p, hsa-miR-6083, hsa-miR-3913-5p, hsa-miR-7109-5p, hsa-miR-4790-3p, hsa-miR-5693, hsa-miR-562, hsa-miR-6790-3p, hsa-miR-223-5p, hsa-miR-30e-3p, hsa-miR-143-3p, hsa-miR-6715b-3p, hsa-miR-548y, hsa-miR-371a-5p, hsa-miR-615-3p, hsa-miR-6505-5p, hsa-miR-4649-3p, hsa-miR-219b-3p, hsa-miR-18a-5p, hsa-miR-4655-3p, hsa-miR-2681-3p, hsa-miR-4438,
hsa-miR-9500, hsa-miR-4319, hsa-miR-4454, hsa-miR-527, hsa-miR-7855-5p, hsa-miR-1343-5p, hsa-miR-576-3p, hsa-miR-6892-5p, hsa-miR-4421, hsa-miR-4698, hsa-miR-520c-5p, hsa-miR-6765-5p, hsa-let-7d-5p, hsa-miR-6792-5p, hsa-miR-6727-3p, hsa-miR-362-3p, hsa-miR-4703-3p, hsa-miR-6754-5p, hsa-miR-4655-5p, hsa-miR-302f, hsa-miR-4745-5p, hsa-miR-4328, hsa-miR-524-5p, hsa-miR-3617-5p, hsa-miR-378a-5p,
hsa-miR-4664-5p, hsa-miR-875-5p, hsa-miR-6731-3p, hsa-miR-513a-3p, hsa-miR-5688, hsa-miR-6879-5p, hsa-miR-583, hsa-miR-548u, hsa-miR-1182, hsa-miR-4766-3p, hsa-miR-3148, hsa-miR-4796-5p, hsa-miR-6764-5p, hsa-miR-548aa, hsa-miR-4798-3p, hsa-miR-4789-3p, hsa-miR-6862-3p, hsa-miR-5197-5p, hsa-miR-324-5p, hsa-miR-943, hsa-miR-5011-3p, hsa-miR-6736-3p, hsa-miR-4510, hsa-miR-4706, hsa-miR-544a,
hsa-miR-4656, hsa-miR-1307-3p, hsa-miR-4707-5p, hsa-miR-92b-3p, hsa-miR-4490, hsa-miR-3622a-5p, hsa-miR-142-5p, hsa-let-7i-5p, hsa-miR-485-5p, hsa-miR-3163, hsa-miR-128-1-5p, hsa-miR-6509-3p, hsa-miR-3681-3p, hsa-miR-6893-5p, hsa-miR-575, hsa-miR-137-3p, hsa-miR-6768-5p, hsa-miR-7-5p, hsa-miR-4739, hsa-miR-6502-3p, hsa-miR-4483, hsa-miR-4639-3p, hsa-miR-1249-5p, hsa-miR-6887-3p, hsa-miR-4666a-5p,
hsa-miR-627-3p, hsa-miR-4505, hsa-miR-1287-5p, hsa-miR-30a-3p, hsa-miR-19b-1-5p, hsa-miR-3144-3p, hsa-miR-17-5p, hsa-miR-548x-3p, hsa-miR-3190-3p, hsa-miR-4498, hsa-miR-298, hsa-miR-588, hsa-miR-6803-3p, hsa-miR-32-5p, hsa-miR-6845-3p, hsa-miR-3616-5p, hsa-miR-1909-3p, hsa-miR-5680, hsa-miR-3935, hsa-miR-1245a, hsa-miR-4310, hsa-miR-138-5p, hsa-miR-548ak, hsa-miR-21-5p, hsa-miR-3171,
hsa-miR-140-3p, hsa-miR-7153-3p, hsa-miR-2355-5p, hsa-miR-4699-3p, hsa-miR-4800-3p, hsa-miR-3175, hsa-miR-4645-5p, hsa-miR-20a-5p, hsa-miR-1290, hsa-miR-513a-5p, hsa-miR-523-5p, hsa-miR-4716-5p, hsa-miR-5001-5p, hsa-miR-3916, hsa-miR-188-5p, hsa-miR-4748, hsa-miR-450a-2-3p, hsa-miR-4667-5p, hsa-miR-34b-3p, hsa-miR-1293, hsa-miR-4675, hsa-miR-574-5p, hsa-miR-625-5p, hsa-miR-7162-3p, hsa-miR-95-5p,
hsa-miR-6889-5p, hsa-miR-6884-3p, hsa-miR-4287, hsa-miR-363-3p, hsa-miR-106b-5p, hsa-miR-6783-5p, hsa-miR-103a-3p, hsa-miR-548f-5p, hsa-miR-6838-5p, hsa-miR-4685-3p, hsa-miR-4516, hsa-miR-4758-3p, hsa-miR-1273h-5p, hsa-miR-216a-5p, hsa-miR-5704, hsa-miR-4428, hsa-miR-6079, hsa-miR-8059, hsa-miR-512-5p, hsa-miR-652-5p, hsa-miR-6086, hsa-miR-6822-3p, hsa-miR-361-3p, hsa-miR-6793-3p, hsa-miR-93-5p,
hsa-miR-6511a-3p, hsa-miR-4477a, hsa-miR-493-3p, hsa-miR-4651, hsa-miR-6807-3p, hsa-miR-197-3p, hsa-miR-454-3p, hsa-miR-6510-5p, hsa-miR-501-3p, hsa-miR-6873-3p, hsa-miR-6512-5p, hsa-miR-135a-5p, hsa-miR-326, hsa-miR-6890-3p, hsa-miR-7976, hsa-miR-32-3p, hsa-miR-526b-3p, hsa-miR-3166, hsa-miR-4316, hsa-miR-8054, hsa-miR-3178, hsa-miR-561-3p, hsa-miR-6817-3p, hsa-miR-570-5p, hsa-miR-27a-3p,
hsa-miR-6165, hsa-miR-455-3p, hsa-miR-4500, hsa-miR-192-5p, hsa-miR-7152-3p, hsa-miR-4722-5p, hsa-miR-208b-3p, hsa-miR-98-3p, hsa-miR-30c-1-3p, hsa-miR-7110-5p, hsa-miR-7974, hsa-miR-497-5p, hsa-miR-124-3p, hsa-miR-6855-5p, hsa-miR-374a-3p, hsa-miR-6802-3p, hsa-miR-3668, hsa-miR-548am-3p, hsa-miR-4324, hsa-miR-17-3p, hsa-miR-6844, hsa-miR-4633-5p, hsa-miR-211-3p, hsa-miR-182-5p, hsa-miR-4470,
hsa-miR-3196, hsa-miR-1286, hsa-miR-4778-5p, hsa-miR-1321, hsa-miR-30a-5p, hsa-miR-487a-3p, hsa-miR-548q, hsa-miR-126-3p, hsa-miR-3180-5p, hsa-miR-548aj-3p, hsa-miR-6739-5p, hsa-miR-6719-3p, hsa-miR-6868-3p, hsa-miR-483-3p, hsa-miR-5703, hsa-miR-498-5p, hsa-miR-6821-3p, hsa-miR-98-5p, hsa-miR-628-3p, hsa-miR-143-5p, hsa-miR-6884-5p, hsa-miR-4436b-5p, hsa-miR-381-3p, hsa-miR-5572, hsa-miR-296-3p,
hsa-miR-4662b, hsa-miR-629-3p, hsa-miR-208a-3p, hsa-miR-1253, hsa-miR-4257, hsa-miR-181b-2-3p, hsa-miR-4325, hsa-miR-4632-3p, hsa-miR-4478, hsa-miR-4723-5p, hsa-miR-640, hsa-miR-548av-5p, hsa-miR-1277-5p, hsa-miR-4496, hsa-miR-3120-3p, hsa-miR-1272, hsa-miR-7108-5p, hsa-miR-6742-3p, hsa-miR-329-5p, hsa-miR-6128, hsa-miR-670-5p, hsa-miR-3183, hsa-miR-409-3p, hsa-miR-3975, hsa-miR-642a-5p,
hsa-miR-377-3p, hsa-miR-183-5p, hsa-miR-31-5p, hsa-miR-5090, hsa-miR-5702, hsa-miR-6756-3p, hsa-miR-4768-3p, hsa-miR-3164, hsa-miR-6795-5p, hsa-miR-6870-5p, hsa-miR-513b-5p, hsa-miR-1237-3p, hsa-miR-16-5p, hsa-miR-199b-5p, hsa-miR-616-5p, hsa-miR-548o-3p, hsa-miR-920, hsa-miR-6129, hsa-miR-5692a, hsa-miR-122-5p, hsa-miR-3132, hsa-miR-548k, hsa-miR-15b-5p, hsa-miR-6846-5p, hsa-miR-1251-3p,
hsa-miR-4782-3p, hsa-miR-942-5p, hsa-miR-203b-3p, hsa-miR-2277-5p, hsa-miR-4756-5p, hsa-miR-19a-5p, hsa-miR-4277, hsa-miR-7160-3p, hsa-miR-4499, hsa-miR-4252, hsa-miR-510-3p, hsa-miR-3179, hsa-miR-922, hsa-miR-1229-5p, hsa-miR-6721-5p, hsa-miR-885-3p, hsa-miR-2276-3p, hsa-miR-654-3p, hsa-miR-1914-3p, hsa-miR-6780a-5p, hsa-miR-4793-3p, hsa-miR-6819-3p, hsa-miR-19a-3p, hsa-miR-3134, hsa-miR-181a-5p,
hsa-miR-4638-3p, hsa-miR-4537, hsa-miR-1910-3p, hsa-miR-6781-5p, hsa-miR-497-3p, hsa-miR-193b-3p, hsa-miR-1248, hsa-miR-3065-3p, hsa-miR-5571-5p, hsa-miR-4684-5p, hsa-miR-590-3p, hsa-miR-181d-5p, hsa-miR-6514-3p, hsa-miR-6089, hsa-miR-1299, hsa-miR-18a-3p, hsa-miR-6766-3p, hsa-miR-552-5p, hsa-miR-502-3p, hsa-miR-4521, hsa-miR-6762-5p, hsa-miR-454-5p, hsa-miR-372-5p, hsa-miR-193b-5p, hsa-miR-3942-5p,
hsa-let-7f-1-3p, hsa-miR-6833-5p, hsa-miR-5590-5p, hsa-miR-5194, hsa-miR-548ai, hsa-miR-762, hsa-miR-195-5p, hsa-miR-6752-5p, hsa-miR-548ap-3p, hsa-miR-548d-5p, hsa-miR-513c-3p, hsa-miR-204-3p, hsa-miR-520b-3p, hsa-miR-4795-5p, hsa-miR-4794, hsa-miR-4668-3p, hsa-miR-626, hsa-miR-3926, hsa-miR-199a-3p, hsa-miR-4672, hsa-miR-4768-5p, hsa-miR-658, hsa-miR-769-3p, hsa-miR-518e-5p, hsa-miR-129-2-3p,
hsa-miR-1207-5p, hsa-miR-4781-3p, hsa-miR-3128, hsa-miR-7156-3p, hsa-miR-4436b-3p, hsa-miR-495-5p, hsa-miR-3914, hsa-miR-6827-5p, hsa-miR-1250-3p, hsa-miR-3140-5p, hsa-miR-937-5p, hsa-miR-200a-5p, hsa-miR-646, hsa-miR-4289, hsa-miR-6831-3p, hsa-miR-939-5p, hsa-miR-519a-3p, hsa-miR-335-5p, hsa-miR-3654, hsa-miR-548e-5p, hsa-miR-7852-3p, hsa-miR-4797-5p, hsa-miR-34c-5p, hsa-miR-4307, hsa-miR-23a-3p,
hsa-miR-29a-3p, hsa-miR-3173-5p, hsa-miR-429, hsa-miR-6133, hsa-miR-3155a, hsa-miR-4452, hsa-miR-1236-3p, hsa-miR-4286, hsa-miR-3143, hsa-miR-3613-3p, hsa-miR-4261, hsa-miR-3652, hsa-miR-301b-3p, hsa-miR-7158-3p, hsa-miR-6783-3p, hsa-miR-4423-3p, hsa-miR-7155-5p, hsa-miR-3182, hsa-miR-3619-5p, hsa-miR-93-3p, hsa-miR-6866-3p, hsa-miR-4753-5p, hsa-miR-4697-5p, hsa-miR-5196-3p, hsa-miR-331-3p,
hsa-miR-634, hsa-miR-4429, hsa-miR-3928-3p, hsa-miR-7702, hsa-miR-3616-3p, hsa-miR-6124, hsa-miR-619-5p, hsa-miR-3680-5p, hsa-miR-100-3p, hsa-miR-6734-3p, hsa-miR-4755-5p, hsa-miR-8068, hsa-miR-760, hsa-miR-6797-5p, hsa-miR-4280, hsa-miR-892b, hsa-miR-222-3p, hsa-miR-4518, hsa-miR-6795-3p, hsa-miR-516b-3p, hsa-miR-3944-5p, hsa-miR-1291, hsa-miR-663a, hsa-miR-940, hsa-miR-4756-3p,
hsa-miR-607, hsa-miR-514b-5p, hsa-miR-548ae-3p, hsa-miR-3177-5p, hsa-miR-4726-5p, hsa-miR-325, hsa-miR-3651, hsa-miR-4690-3p, hsa-miR-3662, hsa-miR-339-5p, hsa-miR-6132, hsa-miR-4441, hsa-miR-4327, hsa-miR-3162-3p, hsa-miR-5003-3p, hsa-miR-6732-5p, hsa-miR-31-3p, hsa-miR-6798-5p, hsa-miR-4423-5p, hsa-miR-6878-3p, hsa-miR-5193, hsa-miR-4660, hsa-miR-4475, hsa-miR-542-5p, hsa-miR-4710,
hsa-miR-6755-5p, hsa-miR-4797-3p, hsa-miR-4526, hsa-let-7e-5p, hsa-miR-26a-5p, hsa-miR-216b-3p, hsa-miR-193a-3p, hsa-miR-7154-5p, hsa-miR-6511a-5p, hsa-miR-3127-3p, hsa-miR-5088-3p, hsa-miR-147a, hsa-miR-4728-5p, hsa-miR-6763-5p, hsa-miR-7107-5p, hsa-miR-4781-5p, hsa-miR-6791-5p, hsa-miR-2392, hsa-miR-6780b-3p, hsa-miR-33a-3p, hsa-miR-486-3p, hsa-miR-548f-3p, hsa-miR-3937, hsa-miR-4735-3p, hsa-miR-3153,
hsa-miR-548m, hsa-miR-3922-5p, hsa-miR-1304-3p, hsa-miR-5002-5p, hsa-miR-500a-3p, hsa-miR-3922-3p, hsa-miR-5586-3p, hsa-miR-6747-3p, hsa-miR-4765, hsa-miR-6738-5p, hsa-miR-1271-5p, hsa-miR-520a-5p, hsa-miR-7-1-3p, hsa-miR-4465, hsa-miR-2052, hsa-miR-1238-3p, hsa-miR-7843-3p, hsa-miR-3190-5p, hsa-miR-6871-5p, hsa-miR-181b-3p, hsa-miR-3941, hsa-miR-7854-3p, hsa-miR-200b-3p, hsa-miR-484, hsa-miR-8077,
hsa-miR-4692, hsa-miR-525-3p, hsa-miR-3130-3p, hsa-miR-4757-5p, hsa-miR-942-3p, hsa-miR-6879-3p, hsa-miR-200c-3p, hsa-miR-3927-3p, hsa-miR-3145-5p, hsa-miR-5003-5p, hsa-miR-5584-5p, hsa-miR-514a-3p, hsa-miR-410-3p, hsa-miR-3689a-3p, hsa-miR-4430, hsa-miR-552-3p, hsa-miR-3650, hsa-miR-4729, hsa-miR-181b-5p, hsa-miR-3187-3p, hsa-miR-511-3p, hsa-miR-5010-3p, hsa-miR-4721, hsa-miR-4731-5p, hsa-miR-874-3p,
hsa-miR-19b-3p, hsa-miR-650, hsa-miR-4455, hsa-miR-6759-3p, hsa-miR-676-3p, hsa-miR-3202, hsa-miR-1281, hsa-miR-3942-3p, hsa-miR-6767-3p, hsa-miR-1295b-5p, hsa-miR-421, hsa-miR-1343-3p, hsa-miR-106a-5p, hsa-miR-584-3p, hsa-miR-4704-3p, hsa-miR-6499-3p, hsa-miR-4689, hsa-miR-548j-5p, hsa-miR-1827, hsa-miR-548ac, hsa-miR-3974, hsa-miR-506-3p, hsa-miR-6737-5p, hsa-miR-3150b-3p, hsa-miR-5093,
hsa-miR-508-5p, hsa-miR-4468, hsa-miR-1304-5p, hsa-miR-548ar-5p, hsa-miR-5689, hsa-let-7i-3p, hsa-miR-203b-5p, hsa-miR-6131, hsa-miR-4650-3p, hsa-miR-3135a, hsa-miR-3912-3p, hsa-miR-3152-5p, hsa-miR-6127, hsa-miR-4264, hsa-miR-4747-5p, hsa-miR-4717-5p, hsa-miR-3154, hsa-let-7b-3p, hsa-miR-4659b-3p, hsa-miR-1247-3p, hsa-miR-6731-5p, hsa-miR-543, hsa-miR-4749-5p, hsa-miR-8089, hsa-miR-6841-3p,
hsa-miR-1224-3p, hsa-miR-873-5p, hsa-miR-3529-3p, hsa-miR-1179, hsa-miR-4437, hsa-miR-6515-5p, hsa-miR-3155b, hsa-miR-130a-5p, hsa-miR-548w, hsa-miR-136-3p, hsa-miR-623, hsa-miR-8055, hsa-miR-4528, hsa-miR-6744-3p, hsa-miR-6888-3p, hsa-miR-181a-2-3p, hsa-miR-548i, hsa-miR-520d-5p, hsa-miR-320a-3p, hsa-miR-6880-5p, hsa-miR-128-2-5p, hsa-miR-7151-3p, hsa-miR-6819-5p, hsa-miR-7161-3p, hsa-miR-5694,
hsa-miR-370-3p, hsa-miR-557, hsa-miR-4474-3p, hsa-miR-4658, hsa-miR-204-5p, hsa-miR-644a, hsa-miR-508-3p, hsa-miR-5698, hsa-miR-219a-5p, hsa-miR-4684-3p, hsa-miR-4434, hsa-miR-548ae-5p, hsa-miR-3679-3p, hsa-miR-4265, hsa-miR-7161-5p, hsa-miR-2861, hsa-miR-1206, hsa-miR-3689c, hsa-miR-3160-5p, hsa-miR-338-3p, hsa-miR-3667-5p, hsa-miR-2355-3p, hsa-miR-153-5p, hsa-miR-891a-3p, hsa-miR-6809-3p,
hsa-miR-96-5p, hsa-miR-4300, hsa-miR-302c-5p, hsa-miR-7152-5p, hsa-miR-518d-5p, hsa-miR-5010-5p, hsa-miR-4649-5p, hsa-miR-6077, hsa-miR-3191-3p, hsa-miR-134-5p, hsa-miR-3149, hsa-miR-6726-5p, hsa-miR-1288-5p, hsa-miR-6516-5p, hsa-miR-18b-5p, hsa-miR-126-5p, hsa-miR-6758-3p, hsa-miR-324-3p, hsa-miR-3116, hsa-miR-1285-3p, hsa-miR-3606-3p, hsa-miR-500a-5p, hsa-miR-34a-5p, hsa-miR-4732-5p, hsa-miR-2116-3p,
hsa-miR-150-3p, hsa-miR-6742-5p, hsa-miR-4735-5p, hsa-miR-450b-5p, hsa-miR-759, hsa-miR-382-3p, hsa-miR-4728-3p, hsa-miR-4680-5p, hsa-miR-4717-3p, hsa-miR-4676-5p, hsa-miR-328-3p, hsa-miR-4282, hsa-miR-4283, hsa-miR-6779-5p, hsa-miR-4635, hsa-miR-5189-5p, hsa-miR-125a-3p, hsa-miR-4772-3p, hsa-miR-6803-5p, hsa-miR-7515, hsa-miR-372-3p, hsa-miR-6867-5p, hsa-miR-6809-5p, hsa-miR-3135b, hsa-miR-7113-3p,
hsa-miR-3126-5p, hsa-miR-218-5p, hsa-miR-4657, hsa-miR-6836-5p, hsa-miR-615-5p, hsa-miR-4699-5p, hsa-miR-297, hsa-miR-5582-3p, hsa-miR-4643, hsa-miR-323b-3p, hsa-miR-6895-5p, hsa-miR-3663-3p, hsa-miR-675-5p, hsa-miR-4311, hsa-miR-4774-3p, hsa-miR-573, hsa-miR-4446-3p, hsa-miR-6781-3p, hsa-miR-6820-3p, hsa-miR-3690, hsa-miR-6848-3p, hsa-miR-188-3p, hsa-miR-448, hsa-miR-211-5p, hsa-miR-6758-5p,
hsa-miR-548c-5p, hsa-miR-5047, hsa-miR-1184, hsa-miR-7150, hsa-miR-212-3p, hsa-miR-545-3p, hsa-miR-1470, hsa-miR-6847-5p, hsa-miR-671-5p, hsa-miR-6852-5p, hsa-miR-15a-3p, hsa-miR-4522, hsa-miR-374b-3p, hsa-miR-4733-3p, hsa-miR-4786-3p, hsa-miR-4632-5p, hsa-miR-526b-5p, hsa-miR-520e-3p, hsa-miR-5192, hsa-miR-3611, hsa-miR-1913, hsa-miR-320b, hsa-miR-937-3p, hsa-miR-660-3p, hsa-miR-4279,
hsa-miR-532-3p, hsa-miR-548z, hsa-miR-124-5p, hsa-miR-3138, hsa-miR-4703-5p, hsa-miR-519a-5p, hsa-miR-514b-3p, hsa-miR-6792-3p, hsa-miR-6872-3p, hsa-miR-6829-5p, hsa-miR-5590-3p, hsa-miR-661, hsa-miR-6743-3p, hsa-let-7g-3p, hsa-miR-1908-5p, hsa-miR-1252-3p, hsa-miR-8060, hsa-miR-648, hsa-miR-30c-2-3p, hsa-miR-8066, hsa-miR-4640-5p, hsa-miR-1911-3p, hsa-miR-3925-3p, hsa-miR-1468-3p, hsa-miR-6845-5p,
hsa-miR-493-5p, hsa-miR-3688-5p, hsa-miR-516a-3p, hsa-miR-432-5p, hsa-miR-4524b-3p, hsa-miR-6507-5p, hsa-miR-6130, hsa-miR-148a-5p, hsa-miR-624-3p, hsa-miR-329-3p, hsa-miR-548a-5p, hsa-miR-6811-3p, hsa-miR-567, hsa-miR-548ag, hsa-miR-3173-3p, hsa-miR-577, hsa-miR-6808-5p, hsa-miR-6868-5p, hsa-miR-1193, hsa-miR-744-5p, hsa-miR-192-3p, hsa-miR-8085, hsa-miR-4766-5p, hsa-miR-6757-3p, hsa-miR-29c-5p,
hsa-miR-1915-3p, hsa-miR-5684, hsa-miR-4708-5p, hsa-miR-106a-3p, hsa-miR-4727-5p, hsa-miR-302b-5p, hsa-miR-548ay-5p, hsa-miR-4322, hsa-miR-25-5p, hsa-miR-6823-5p, hsa-miR-548an, hsa-miR-6777-3p, hsa-miR-7843-5p, hsa-miR-877-3p, hsa-miR-342-3p, hsa-miR-545-5p, hsa-miR-6778-3p, hsa-miR-506-5p, hsa-miR-346, hsa-miR-125a-5p, hsa-miR-30b-3p, hsa-miR-501-5p, hsa-miR-4726-3p, hsa-miR-155-5p, hsa-miR-9-3p,
hsa-miR-559, hsa-miR-7845-5p, hsa-miR-2278, hsa-miR-670-3p, hsa-miR-7113-5p, hsa-miR-4443, hsa-miR-30d-3p, hsa-miR-2682-3p, hsa-miR-6883-5p, hsa-miR-3915, hsa-miR-3934-5p, hsa-miR-6516-3p, hsa-miR-4447, hsa-miR-144-3p, hsa-miR-6801-5p, hsa-miR-5089-5p, hsa-miR-4329, hsa-miR-6873-5p, hsa-miR-4700-5p, hsa-miR-6720-5p, hsa-miR-4450, hsa-miR-4539, hsa-miR-6860, hsa-miR-1273h-3p, hsa-miR-4306,
hsa-miR-101-3p, hsa-miR-4714-5p, hsa-miR-4774-5p, hsa-miR-345-3p, hsa-miR-5591-5p, hsa-miR-4433a-3p, hsa-miR-5583-5p, hsa-miR-5587-5p, hsa-miR-6752-3p, hsa-miR-548t-5p, hsa-miR-3176, hsa-miR-1323, hsa-miR-6796-5p, hsa-miR-4525, hsa-miR-2114-5p, hsa-miR-132-3p, hsa-miR-6134, hsa-miR-939-3p, hsa-miR-215-5p, hsa-miR-1205, hsa-miR-1178-5p, hsa-miR-6746-5p, hsa-miR-7155-3p, hsa-miR-6748-3p, hsa-miR-520g-3p,
hsa-miR-3614-5p, hsa-miR-4472, hsa-miR-148a-3p, hsa-miR-375-3p, hsa-miR-9-5p, hsa-miR-6867-3p, hsa-miR-145-5p, hsa-miR-4422, hsa-miR-146a-5p, hsa-miR-3689d, hsa-miR-3663-5p, hsa-miR-509-3-5p, hsa-miR-5195-3p, hsa-miR-6766-5p, hsa-miR-519b-3p, hsa-miR-27b-3p, hsa-miR-2682-5p, hsa-miR-424-3p, hsa-miR-548d-3p, hsa-miR-4514, hsa-miR-6769b-5p, hsa-miR-1233-5p, hsa-miR-6876-5p, hsa-let-7b-5p, hsa-miR-7704,
hsa-miR-7851-3p, hsa-miR-34b-5p, hsa-miR-6743-5p, hsa-miR-6501-3p, hsa-miR-1224-5p, hsa-miR-4466, hsa-miR-4292, hsa-miR-4488, hsa-miR-4691-3p, hsa-miR-4667-3p, hsa-miR-3913-3p, hsa-miR-216a-3p, hsa-miR-181c-5p, hsa-miR-100-5p, hsa-miR-4780, hsa-miR-3158-3p, hsa-miR-5697, hsa-miR-4487, hsa-miR-8075, hsa-miR-507, hsa-miR-6513-5p, hsa-miR-1260a, hsa-miR-3140-3p, hsa-miR-4740-3p, hsa-miR-34a-3p,
hsa-miR-4291, hsa-miR-5190, hsa-miR-4269, hsa-miR-6775-3p, hsa-miR-7159-3p, hsa-miR-23a-5p, hsa-miR-221-5p, hsa-miR-503-5p, hsa-miR-190a-3p, hsa-miR-3622b-5p, hsa-miR-127-5p, hsa-miR-30c-5p, hsa-miR-4295, hsa-miR-4476, hsa-miR-34c-3p, hsa-miR-578, hsa-miR-6816-5p, hsa-miR-10a-5p, hsa-miR-3667-3p, hsa-miR-5006-3p, hsa-miR-367-3p, hsa-miR-944, hsa-miR-548as-5p, hsa-miR-8073, hsa-miR-548ab,
hsa-miR-548g-5p, hsa-miR-1305, hsa-miR-6749-3p, hsa-miR-302b-3p, hsa-miR-3714, hsa-miR-5100, hsa-miR-6784-3p, hsa-miR-4770, hsa-miR-6508-3p, hsa-miR-4787-5p, hsa-miR-26a-2-3p, hsa-miR-3680-3p, hsa-miR-653-3p, hsa-miR-2276-5p, hsa-miR-548c-3p, hsa-miR-433-3p, hsa-miR-6834-5p, hsa-miR-373-3p, hsa-miR-6791-3p, hsa-miR-3691-5p, hsa-miR-3938, hsa-miR-4659b-5p, hsa-miR-1185-1-3p, hsa-miR-518f-5p, hsa-miR-550a-5p,
hsa-miR-3977, hsa-miR-3978, hsa-miR-3677-5p, hsa-miR-548n, hsa-miR-4704-5p, hsa-miR-6760-3p, hsa-miR-509-5p, hsa-miR-3612, hsa-miR-4665-5p, hsa-miR-4760-3p, hsa-miR-139-3p, hsa-miR-4278, hsa-miR-491-3p, hsa-miR-4731-3p, hsa-miR-141-3p, hsa-miR-4711-3p, hsa-miR-7-2-3p, hsa-miR-548au-3p, hsa-miR-4495, hsa-miR-363-5p, hsa-miR-7154-3p, hsa-miR-191-3p, hsa-miR-3122, hsa-miR-548ar-3p, hsa-miR-6769b-3p,
hsa-miR-4650-5p, hsa-miR-3675-3p, hsa-miR-579-3p, hsa-miR-6769a-3p, hsa-miR-522-3p, hsa-miR-4776-3p, hsa-miR-6853-3p, hsa-miR-4793-5p, hsa-miR-4715-5p, hsa-miR-6891-3p, hsa-miR-20b-3p, hsa-miR-149-5p, hsa-miR-3065-5p, hsa-miR-7977, hsa-miR-494-3p, hsa-miR-7156-5p, hsa-miR-3151-5p, hsa-miR-3646, hsa-miR-450a-1-3p, hsa-miR-8079, hsa-miR-25-3p, hsa-miR-3165, hsa-miR-4659a-5p, hsa-miR-6510-3p, hsa-miR-3144-5p,
hsa-miR-4673, hsa-miR-8063, hsa-miR-4644, hsa-miR-4445-5p, hsa-miR-4302, hsa-miR-4722-3p, hsa-miR-518a-5p, hsa-miR-6073, hsa-miR-935, hsa-miR-4775, hsa-miR-380-3p, hsa-miR-3678-5p, hsa-miR-152-3p, hsa-miR-3973, hsa-miR-3675-5p, hsa-miR-5004-5p, hsa-miR-4693-3p, hsa-miR-4795-3p, hsa-miR-4691-5p, hsa-miR-6847-3p, hsa-miR-500b-3p, hsa-miR-487b-3p, hsa-miR-875-3p, hsa-miR-186-3p, hsa-miR-664b-3p,
hsa-miR-3692-3p, hsa-miR-524-3p, hsa-miR-3911, hsa-miR-4764-5p, hsa-miR-6886-3p, hsa-miR-6865-3p, hsa-miR-641, hsa-miR-2467-5p, hsa-miR-30d-5p, hsa-miR-655-3p, hsa-miR-6828-5p, hsa-miR-6805-5p, hsa-miR-6851-5p, hsa-miR-885-5p, hsa-miR-519c-5p, hsa-miR-5589-3p, hsa-miR-1276, hsa-miR-5589-5p, hsa-miR-4485-5p, hsa-miR-6799-3p, hsa-miR-6777-5p, hsa-miR-765, hsa-miR-6780b-5p, hsa-miR-888-5p, hsa-miR-6877-5p,
hsa-miR-6756-5p, hsa-miR-3180-3p, hsa-miR-4524a-3p, hsa-miR-548ah-3p, hsa-miR-512-3p, hsa-miR-7162-5p, hsa-miR-548aj-5p, hsa-miR-6794-5p, hsa-miR-4688, hsa-miR-6881-3p, hsa-miR-129-1-3p, hsa-miR-4741, hsa-miR-4469, hsa-miR-889-5p, hsa-miR-1265, hsa-miR-4457, hsa-miR-1243, hsa-miR-6832-3p, hsa-miR-4464, hsa-miR-6771-5p, hsa-miR-7111-5p, hsa-miR-3621, hsa-miR-548t-3p, hsa-miR-412-3p, hsa-miR-5690,
hsa-miR-302a-3p, hsa-miR-432-3p, hsa-miR-5007-5p, hsa-miR-3180, hsa-miR-4732-3p, hsa-miR-6859-5p, hsa-miR-1-3p, hsa-miR-6840-3p, hsa-miR-4641, hsa-miR-548aq-3p, hsa-miR-369-3p, hsa-miR-873-3p, hsa-miR-6858-3p, hsa-miR-130a-3p, hsa-miR-8071, hsa-miR-3187-5p, hsa-miR-6794-3p, hsa-miR-548l, hsa-miR-6886-5p, hsa-miR-3660, hsa-miR-6831-5p, hsa-miR-4687-3p, hsa-miR-6813-3p, hsa-miR-452-3p, hsa-miR-6875-3p,
hsa-miR-4254, hsa-miR-548ad-3p, hsa-miR-3156-3p, hsa-miR-1266-3p, hsa-miR-4777-5p, hsa-miR-6857-5p, hsa-miR-6738-3p, hsa-miR-335-3p, hsa-miR-92b-5p, hsa-miR-6748-5p, hsa-miR-449c-5p, hsa-miR-4301, hsa-miR-3161, hsa-miR-4503, hsa-miR-3689b-3p, hsa-miR-6747-5p, hsa-miR-665, hsa-miR-7849-3p, hsa-miR-4763-3p, hsa-miR-548az-3p, hsa-miR-92a-3p, hsa-miR-6739-3p, hsa-miR-4671-3p, hsa-miR-449b-5p, hsa-miR-146b-3p,
hsa-miR-1228-3p, hsa-miR-761, hsa-miR-4801, hsa-miR-548e-3p, hsa-miR-302d-3p, hsa-miR-6512-3p, hsa-miR-490-5p, hsa-miR-302d-5p, hsa-miR-3200-3p, hsa-miR-548av-3p, hsa-miR-130b-5p, hsa-miR-4274, hsa-miR-548ba, hsa-let-7a-3p, hsa-miR-4463, hsa-miR-128-3p, hsa-miR-1266-5p, hsa-miR-6864-3p, hsa-miR-4458, hsa-miR-1238-5p, hsa-miR-26a-1-3p, hsa-let-7g-5p, hsa-miR-4786-5p, hsa-miR-1200, hsa-miR-4677-5p,
hsa-miR-6784-5p, hsa-miR-23c, hsa-miR-599, hsa-miR-4695-3p, hsa-miR-6894-3p, hsa-miR-130b-3p, hsa-miR-522-5p, hsa-miR-22-5p, hsa-miR-4446-5p, hsa-miR-3605-5p, hsa-miR-4462, hsa-miR-520h, hsa-miR-129-5p, hsa-miR-3666, hsa-miR-6504-3p, hsa-miR-612, hsa-miR-7110-3p, hsa-miR-125b-5p, hsa-miR-5186, hsa-miR-5683, hsa-miR-153-3p, hsa-miR-1303, hsa-miR-5001-3p, hsa-miR-6804-3p, hsa-miR-4524a-5p,
hsa-miR-5696, hsa-miR-1234-3p, hsa-miR-6843-3p, hsa-miR-30e-5p, hsa-miR-210-3p, hsa-miR-6751-5p, hsa-miR-486-5p, hsa-miR-4482-3p, hsa-miR-519d-3p, hsa-miR-766-5p, hsa-miR-373-5p, hsa-miR-4271, hsa-miR-15b-3p, hsa-miR-744-3p, hsa-miR-6858-5p, hsa-miR-132-5p, hsa-miR-378a-3p, hsa-miR-411-5p, hsa-miR-4497, hsa-miR-6770-5p, hsa-miR-4668-5p, hsa-miR-214-5p, hsa-miR-676-5p, hsa-miR-5008-5p, hsa-miR-330-3p,
hsa-let-7a-2-3p, hsa-miR-6772-5p, hsa-miR-200a-3p, hsa-miR-519c-3p, hsa-miR-1587, hsa-miR-4480, hsa-miR-4492, hsa-miR-6824-5p, hsa-miR-4296, hsa-miR-6506-5p, hsa-miR-4701-5p, hsa-miR-548au-5p, hsa-miR-548bb-3p, hsa-miR-6799-5p, hsa-miR-6826-3p, hsa-miR-33b-5p, hsa-miR-6888-5p, hsa-miR-6729-5p, hsa-miR-6807-5p, hsa-miR-4707-3p, hsa-miR-342-5p, hsa-miR-377-5p, hsa-miR-6750-5p, hsa-miR-3192-5p, hsa-miR-141-5p,
hsa-miR-4418, hsa-miR-769-5p, hsa-miR-614, hsa-miR-544b, hsa-miR-6877-3p, hsa-miR-664a-5p, hsa-miR-4481, hsa-miR-7112-3p, hsa-miR-5088-5p, hsa-miR-548o-5p, hsa-miR-122-3p, hsa-miR-4284, hsa-miR-4529-5p, hsa-miR-1976, hsa-miR-4743-3p, hsa-miR-548x-5p, hsa-miR-4646-5p, hsa-miR-6732-3p, hsa-miR-5197-3p, hsa-miR-1226-3p, hsa-miR-22-3p, hsa-miR-1264, hsa-miR-6760-5p, hsa-miR-6505-3p, hsa-miR-1260b,
hsa-miR-504-3p, hsa-miR-8057, hsa-miR-539-5p, hsa-miR-4314, hsa-miR-3129-3p, hsa-miR-8081, hsa-miR-4482-5p, hsa-miR-4796-3p, hsa-miR-151a-3p, hsa-miR-29b-2-5p, hsa-miR-1295a, hsa-miR-525-5p, hsa-miR-4270, hsa-miR-4471, hsa-miR-122b-5p, hsa-miR-3664-3p, hsa-miR-136-5p, hsa-miR-8084, hsa-miR-6837-5p, hsa-miR-3908, hsa-miR-6745, hsa-miR-2113, hsa-miR-1825, hsa-miR-6887-5p, hsa-miR-1178-3p,
hsa-miR-548aw, hsa-miR-6763-3p, hsa-miR-1229-3p, hsa-miR-1237-5p, hsa-miR-887-5p, hsa-miR-6501-5p, hsa-miR-194-5p, hsa-miR-8062, hsa-miR-466, hsa-miR-6787-5p, hsa-miR-520c-3p, hsa-miR-764, hsa-miR-8064, hsa-miR-892a, hsa-miR-3912-5p, hsa-miR-4716-3p, hsa-miR-4258, hsa-miR-548a-3p, hsa-miR-4638-5p, hsa-miR-4520-3p, hsa-miR-3671, hsa-miR-5187-3p, hsa-miR-519b-5p, hsa-miR-4420, hsa-miR-3125,
hsa-miR-6778-5p, hsa-let-7c-5p, hsa-miR-4266, hsa-miR-142-3p, hsa-miR-548h-3p, hsa-miR-7160-5p, hsa-miR-3170, hsa-miR-3194-5p, hsa-miR-4709-3p, hsa-miR-140-5p, hsa-miR-605-5p, hsa-miR-26b-5p, hsa-miR-24-1-5p, hsa-miR-6833-3p, hsa-miR-6765-3p, hsa-miR-6511b-3p, hsa-miR-551b-5p, hsa-miR-603, hsa-miR-6718-5p, hsa-miR-301a-3p, hsa-miR-5584-3p, hsa-miR-6870-3p, hsa-miR-206, hsa-miR-133b, hsa-miR-608,
hsa-miR-6759-5p, hsa-miR-4742-5p, hsa-miR-4426, hsa-miR-214-3p, hsa-miR-4685-5p, hsa-miR-374a-5p, hsa-miR-4313, hsa-miR-1252-5p, hsa-miR-548b-5p, hsa-miR-6894-5p, hsa-miR-5588-3p, hsa-miR-4758-5p, hsa-miR-2116-5p, hsa-miR-6866-5p, hsa-miR-4789-5p, hsa-miR-4683, hsa-miR-3606-5p, hsa-miR-510-5p, hsa-miR-3150a-3p, hsa-miR-548ad-5p, hsa-miR-877-5p, hsa-miR-550b-3p, hsa-miR-7106-5p, hsa-miR-212-5p, hsa-miR-6730-3p,
hsa-miR-4273, hsa-miR-3620-3p, hsa-miR-3919, hsa-miR-4267, hsa-miR-205-5p, hsa-miR-3929, hsa-miR-323a-3p, hsa-miR-3620-5p, hsa-miR-4524b-5p, hsa-miR-5002-3p, hsa-miR-606, hsa-miR-8485, hsa-miR-548az-5p, hsa-miR-6885-5p, hsa-miR-217-5p, hsa-miR-4474-5p, hsa-miR-548as-3p, hsa-miR-150-5p, hsa-miR-23b-3p, hsa-miR-1279, hsa-miR-2467-3p, hsa-miR-3185, hsa-miR-3678-3p, hsa-miR-4531, hsa-miR-548s,
hsa-miR-361-5p, hsa-miR-1226-5p, hsa-miR-4713-5p, hsa-miR-199a-5p, hsa-miR-203a-3p, hsa-miR-4435, hsa-miR-548h-5p, hsa-miR-19b-2-5p, hsa-miR-1258, hsa-miR-125b-2-3p, hsa-miR-664a-3p, hsa-miR-4725-3p, hsa-miR-6787-3p, hsa-miR-7705, hsa-miR-328-5p, hsa-miR-643, hsa-miR-6785-5p, hsa-miR-4256, hsa-miR-4695-5p, hsa-miR-24-3p, hsa-miR-154-3p, hsa-miR-548am-5p, hsa-miR-302c-3p, hsa-miR-148b-3p, hsa-miR-92a-2-5p,
hsa-miR-766-3p, hsa-miR-520a-3p, hsa-miR-30b-5p, hsa-miR-483-5p, hsa-miR-6722-3p, hsa-miR-6812-5p, hsa-miR-7847-3p, hsa-miR-4779, hsa-miR-4659a-3p, hsa-miR-3924, hsa-miR-5685, hsa-miR-6768-3p, hsa-miR-6890-5p, hsa-miR-5681a, hsa-miR-424-5p, hsa-miR-3672, hsa-miR-4662a-5p, hsa-miR-7703, hsa-let-7f-5p, hsa-miR-4519, hsa-miR-618, hsa-miR-1912-3p, hsa-miR-6500-3p, hsa-miR-7157-5p, hsa-miR-3617-3p,
hsa-miR-4723-3p, hsa-miR-6875-5p, hsa-miR-1267, hsa-miR-4670-3p, hsa-miR-3934-3p, hsa-miR-4491, hsa-miR-222-5p, hsa-miR-891b, hsa-miR-4647, hsa-miR-4719, hsa-miR-655-5p, hsa-miR-5699-3p, hsa-miR-5196-5p, hsa-miR-302e, hsa-miR-520d-3p, hsa-miR-1227-5p, hsa-miR-6786-5p, hsa-miR-659-3p, hsa-miR-221-3p, hsa-miR-3118, hsa-miR-4784, hsa-miR-300, hsa-miR-4530, hsa-miR-107, hsa-miR-6892-3p,
hsa-miR-4762-3p, hsa-miR-6515-3p, hsa-miR-4533, hsa-miR-505-3p, hsa-miR-4255, hsa-miR-5011-5p, hsa-miR-3146, hsa-miR-5587-3p, hsa-miR-548bb-5p, hsa-miR-6829-3p, hsa-miR-374b-5p, hsa-miR-6507-3p, hsa-let-7a-5p, hsa-miR-495-3p, hsa-let-7f-2-3p, hsa-miR-3188, hsa-miR-1285-5p, hsa-miR-4479, hsa-miR-10b-5p, hsa-miR-6818-5p
